Gene set: MP_ABNORMAL_VAGINA_EPITHELIUM_MORPHOLOGY
Species: Mus musculus
Database: MSigDB 2026.2.Mm, Mammalian Phenotype Ontology
Description: any structural anomaly of the epithelial layer of the vagina
Exact source: MP:0001140

Members (8):
Trp63, Krt14, Fshr, Esr1, Gata5, Rab25, Ncoa3, Apc
